MITF (melanocyte inducing transcription factor)
Homo sapiens, ChEA3 tissue library, colon

Content: genes co-expressed with the factor in samples of this tissue

Co-expressed genes (300):
NRXN3, MYOCD, CFL2, DIXDC1, AC013461.1, ZEB1, CACNA2D1, ARHGEF26, RAB23, CAB39L, CPED1, CHRM2, MICU3, IRAG1, RNF150, ANGPT1, BNC2, PGM5, PDZRN4, EPHA6, CAP2, TCEAL1, MSRB3, PALLD, CCBE1,
STON1, PDZRN3, MYLK, LMO3, DYNC2H1, TMTC1, SOBP, PDE5A, FERMT2, AKT3, DMD, FOXP2, KCNMA1, PYGO1, LRRN4CL, NEXN, SGCE, ITGA1, TGFBR3, MAB21L2, SHISAL1, PEG3, KIAA0408, SPART, MEIS1,
PLCB1, EML1, SDC2, ANKS1B, PTGER3, JCAD, PKD2, DDR2, HCFC2, CALD1, HACD1, ACTA2, ASB5, DZIP1, LDB3, POPDC1, KATNAL1, PDLIM3, MAMDC2, TCEAL3, FHL1, CACNA1C, SORBS1, RERG, SCN7A,
ANK2, ENOX1, CSRP1, ZCCHC24, NECAB1, HLF, TNS1, BAG2, PLN, KANK2, METTL24, ARHGAP10, SVIL, RASSF8, CLMP, PTCHD1, SLC8A1, ATP2B4, ARHGAP6, TPM2, NLGN1, DNAAF9, ARMC9, PRUNE2, GUCY1A1,
HSPB8, TSPAN2, FBXO32, GYG1, RNF180, PARD3B, SCHIP1, LRCH2, PARVA, CLIC4, SVEP1, ZFPM2, PBX1, SMTN, TSPYL5, KCNIP4, ATP1A2, AMOTL1, FAXC, PRKAA2, RAB9B, NCAM2, ZNF25, NPTX1, RBMS3,
HYDIN2, PPP1R12B, MXRA7, EPHA7, DYNC1I1, NIBAN1, PLCD4, TOR1AIP1, DCHS2, DISP1, DRP2, PCBP3, PRICKLE2, PGR, AL022397.1, TMEM47, DPP6, AR, PDE3B, SAMD4A, PBX3, CDH19, CC2D2A, RYR3, DCLK2,
STARD13, ENAH, TRBV26OR9-2, RBPMS, ZNF354C, SYDE2, CASQ2, GPRASP3, PRDM6, NT5DC3, ACTG2, WWTR1, GALNT17, VCL, MEIS2, FAT4, SOX5, ZBTB47, PTGIS, CLIP4, RUNX1T1, PLEKHH2, ACTN3, RSPO2, VGLL3,
MYOM1, SYNPO2, HECTD2, FILIP1, MASP1, NBEA, EVC, TPM1, DES, JAZF1, LRFN5, FIGN, LSAMP, PRKG1, RBFOX3, SYNM, ANKAR, TRPC1, KCNT2, GABRR1, TGFB1I1, ANGPTL1, TAGLN, EOGT, GFRA1,
PRKN, SLMAP, RP11-114M1.3, BOC, PLPP7, LAMA2, PODN, GDI2P1, TUBAP4, DSTNP5, TBC1D1, RYR2, SDR16C6P, SLC9A9, FRY, ABCA6, AKAP6, ADGRB3, TACC1, LMOD1, DIP2C, CTAGE1, GPC6, RIMKLB, RP11-496H15.2,
ARMCX1, NDUFB4P2, BP-21201H5.1, SGCB, TMEM35A, COL21A1, LAYN, RTL3, HSPA2, AC104978.1, AC007016.3, FRMPD4, RPL7P22, NEXMIF, TPRKBP1, CYCSP1, ZBTB4, FLNC, PCP4, PRKD1, CPXM2, MPDZ, FLNA, DPYSL3, STARD9,
RPS15AP5, DCP1B, EPM2A, HAND2, TVP23CP2, MRGPRF, SETBP1, OSTM1, AC008427.2, KRT17P5, ITPR1, CCDC136, SMAD9, MYH11, LYSMD1, CNTNAP5, RP11-114F3.2, SGCD, CTAGE13P, HMGN2P32, LPP, CHRDL1, CYCSP4, RPL31P61, TEAD1,
CHRM3, CTD-2315A10.1, PPIAP21, RP5-1097F14.1, CTC-559E9.9, DPT, PCDHGA7, SORBS2, ATRNL1, RPL31P50, TMIGD3, RPL34P1, JPH2, RPSAP32, MTCL1, SLIT2, PTBP2, MRAS, NXPH3, SORCS1, KRT17P8, CCDC69, BRIX1P1, FYCO1, MUSK
